Organism: Escherichia coli K-12
Source: Gene Ontology annotations
Aspect: biological process
Evidence codes: IBA biological aspect of ancestor; IMP mutant phenotype

Genes annotated directly (1):
- aceF (pyruvate dehydrogenase E2 subunit): acts upstream of or within, IMP PMID:349114 | involved in, IBA

GO term: pyruvate decarboxylation to acetyl-CoA
The chemical reactions and pathways resulting in the formation of acetyl-CoA from pyruvate.  In most organisms, this pathway links glycolysis to the TCA cycle, by a series of three reactions carried out by a multisubunit complex called the 'pyruvate dehydrogenase complex', even though pyruvate dehydrogenase activity describes only one of those reactions. The combination of the three reactions can be summarized as: pyruvate + coenzyme A + NAD+ -> acetyl-CoA + CO2 + NADH.
Identifier: GO:0006086
Synonyms: acetyl-CoA anabolism from pyruvate; acetyl-CoA biosynthetic process from pyruvate; acetyl-CoA formation from pyruvate; acetyl-CoA synthesis from pyruvate; oxidative decarboxylation of pyruvate; pyruvate dehydrogenase pathway
Parent terms: is a acetyl-CoA biosynthetic process; is a pyruvate metabolic process; part of aerobic respiration
